Enterococcus sp.: curated Gene Ontology annotations
Source: UniProt-GOA
Evidence codes: EXP inferred from experiment

extracellular region (cellular component, GO:0005576)
- P85147 (Enterocin E-760): located in, EXP PMID:18086839
